Set: mcm complex
Species: Homo sapiens
Database: Harmonizome dataset COMPARTMENTS Curated Protein Localization Evidence Scores
Description: A hexameric protein complex required for the initiation and regulation of DNA replication. (Gene Ontology, GO_0042555)
Set type: cellular component
Association: protein-cellular component associations by integrating evidence from manual literature curation
Measurement: association by literature curation

Genes (8):
MCM8, MCM7, MCM6, MCM5, MCM4, MCM2, MCM9, MCM3
